GO term: N-acetylglucosamine kinase activity
Species: Escherichia coli K-12
Database: Gene Ontology annotations
Description: Catalysis of the reaction: N-acetyl-D-glucosamine + ATP = N-acetyl-D-glucosamine 6-phosphate + ADP + H+.
Identifier: GO:0045127
Parent terms: is a carbohydrate kinase activity
Aspect: molecular function
Evidence codes: IBA biological aspect of ancestor; IDA direct assay; IEA electronic annotation

Genes annotated directly (1):
- nagK (N-acetyl-D-glucosamine kinase): enables, IDA PMID:15489439; IEA; IBA
